Organism: Homo sapiens
Source: Probes & Drugs

Targets (7):
- RAD51 (RAD51 recombinase): biochemical pActivity 5.24
- ALDH1A1 (aldehyde dehydrogenase 1 family member A1): biochemical pActivity 6.45
- DNAB: biochemical pActivity 4.94
- LMNA (lamin A/C): biochemical pActivity 5.9
- TGR: biochemical pActivity 4.75
- RORC (RAR related orphan receptor C): biochemical pActivity 4.9
- NLRP3 (NLR family pyrin domain containing 3): biochemical pActivity 6.22

Compound: PD229713
